microRNA set: lipid transport (GO:0006869)
Species: Homo sapiens
Database: miEAA, GO Annotations indirect mature

microRNAs (296):
hsa-miR-4319, hsa-miR-548c-3p, hsa-miR-588, hsa-miR-193b-5p, hsa-miR-3681-3p, hsa-miR-1273h-3p, hsa-miR-4446-5p, hsa-miR-593-3p, hsa-miR-4484, hsa-miR-548j-3p, hsa-miR-4755-5p, hsa-miR-485-5p, hsa-miR-34a-3p, hsa-miR-4685-3p, hsa-miR-6862-3p, hsa-miR-567, hsa-miR-548o-3p, hsa-miR-4790-3p, hsa-miR-25-5p, hsa-miR-329-3p, hsa-miR-6818-3p, hsa-miR-382-5p, hsa-miR-342-3p, hsa-miR-4717-3p, hsa-let-7e-5p,
hsa-miR-548x-3p, hsa-miR-7113-5p, hsa-miR-4780, hsa-miR-6083, hsa-miR-1277-5p, hsa-miR-4695-5p, hsa-miR-557, hsa-miR-25-3p, hsa-miR-345-3p, hsa-miR-18b-5p, hsa-miR-5006-3p, hsa-miR-1185-2-3p, hsa-miR-199b-5p, hsa-miR-548s, hsa-let-7a-3p, hsa-miR-4534, hsa-miR-516b-3p, hsa-miR-320a-3p, hsa-miR-1249-3p, hsa-miR-4460, hsa-miR-5680, hsa-miR-6890-5p, hsa-miR-3680-3p, hsa-miR-484, hsa-miR-766-3p,
hsa-miR-4667-3p, hsa-miR-34a-5p, hsa-miR-500b-3p, hsa-miR-3664-5p, hsa-miR-4755-3p, hsa-miR-135b-5p, hsa-miR-181a-5p, hsa-miR-216a-3p, hsa-miR-636, hsa-miR-5694, hsa-miR-92b-3p, hsa-miR-33b-5p, hsa-miR-5094, hsa-miR-330-3p, hsa-miR-1911-3p, hsa-miR-658, hsa-miR-18a-5p, hsa-miR-3667-3p, hsa-miR-4430, hsa-miR-3686, hsa-miR-4795-5p, hsa-miR-508-5p, hsa-miR-5681b, hsa-miR-4644, hsa-miR-507,
hsa-miR-6499-3p, hsa-miR-135a-5p, hsa-miR-221-3p, hsa-miR-3616-5p, hsa-miR-3689d, hsa-miR-92a-3p, hsa-miR-4715-3p, hsa-let-7f-1-3p, hsa-miR-21-5p, hsa-miR-590-3p, hsa-miR-4701-5p, hsa-miR-5589-3p, hsa-miR-3074-3p, hsa-miR-4659b-3p, hsa-miR-203b-5p, hsa-miR-363-3p, hsa-miR-5699-3p, hsa-miR-7112-5p, hsa-miR-320e, hsa-miR-32-5p, hsa-miR-5186, hsa-miR-642b-3p, hsa-miR-455-3p, hsa-miR-8062, hsa-miR-1224-3p,
hsa-miR-4768-3p, hsa-miR-98-3p, hsa-miR-6785-3p, hsa-miR-6768-3p, hsa-miR-199a-5p, hsa-miR-5700, hsa-miR-3170, hsa-miR-19b-3p, hsa-miR-4735-3p, hsa-miR-4659a-3p, hsa-miR-1228-3p, hsa-miR-7847-3p, hsa-miR-1470, hsa-miR-6086, hsa-miR-6734-3p, hsa-miR-3679-3p, hsa-miR-585-5p, hsa-miR-6768-5p, hsa-miR-6508-5p, hsa-miR-665, hsa-miR-4302, hsa-miR-3924, hsa-miR-578, hsa-miR-98-5p, hsa-miR-516a-3p,
hsa-miR-148b-3p, hsa-miR-3162-3p, hsa-miR-4653-3p, hsa-miR-6514-5p, hsa-miR-6851-5p, hsa-miR-218-1-3p, hsa-miR-519d-5p, hsa-miR-5582-3p, hsa-miR-367-3p, hsa-miR-4742-3p, hsa-miR-3652, hsa-miR-4672, hsa-miR-548ae-3p, hsa-miR-8082, hsa-miR-504-3p, hsa-miR-6799-5p, hsa-miR-548ah-3p, hsa-miR-6855-5p, hsa-miR-4429, hsa-miR-4732-3p, hsa-miR-1323, hsa-miR-215-3p, hsa-miR-500a-3p, hsa-miR-670-5p, hsa-miR-3130-5p,
hsa-miR-4635, hsa-miR-335-5p, hsa-miR-4324, hsa-miR-647, hsa-miR-212-5p, hsa-miR-3925-3p, hsa-miR-590-5p, hsa-miR-642a-3p, hsa-miR-377-5p, hsa-miR-1185-1-3p, hsa-miR-6732-3p, hsa-miR-1294, hsa-miR-205-5p, hsa-miR-122-5p, hsa-miR-6879-3p, hsa-miR-4684-5p, hsa-miR-124-3p, hsa-miR-8485, hsa-miR-483-3p, hsa-miR-548aq-3p, hsa-miR-297, hsa-miR-6721-5p, hsa-miR-183-5p, hsa-miR-5011-3p, hsa-miR-411-5p,
hsa-miR-6865-3p, hsa-miR-1255b-2-3p, hsa-miR-4469, hsa-miR-495-5p, hsa-miR-1306-5p, hsa-miR-6890-3p, hsa-let-7f-2-3p, hsa-miR-26b-5p, hsa-miR-6134, hsa-miR-3157-5p, hsa-miR-4722-5p, hsa-miR-6880-5p, hsa-miR-889-3p, hsa-miR-4685-5p, hsa-miR-1468-3p, hsa-miR-20a-5p, hsa-miR-1279, hsa-miR-3064-3p, hsa-miR-4284, hsa-miR-4778-5p, hsa-miR-6516-5p, hsa-miR-302f, hsa-miR-4537, hsa-miR-1247-3p, hsa-miR-6089,
hsa-miR-7852-3p, hsa-miR-3668, hsa-miR-4287, hsa-miR-125a-5p, hsa-miR-3678-3p, hsa-miR-7162-5p, hsa-miR-4421, hsa-miR-320b, hsa-miR-1912-3p, hsa-miR-6844, hsa-miR-4282, hsa-miR-6842-3p, hsa-miR-378a-3p, hsa-miR-646, hsa-let-7a-5p, hsa-miR-1825, hsa-miR-548am-3p, hsa-miR-129-5p, hsa-miR-601, hsa-miR-450b-5p, hsa-miR-8070, hsa-miR-6718-5p, hsa-miR-125b-5p, hsa-miR-192-5p, hsa-miR-6830-3p,
hsa-miR-6784-3p, hsa-miR-128-3p, hsa-miR-320c, hsa-miR-5692a, hsa-miR-6895-3p, hsa-miR-3613-3p, hsa-miR-1295b-5p, hsa-miR-193b-3p, hsa-miR-548an, hsa-miR-6887-3p, hsa-miR-96-5p, hsa-let-7b-3p, hsa-miR-6773-3p, hsa-miR-409-5p, hsa-miR-607, hsa-miR-6813-3p, hsa-miR-93-5p, hsa-miR-382-3p, hsa-miR-320d, hsa-miR-4435, hsa-miR-7977, hsa-miR-573, hsa-miR-5088-3p, hsa-miR-362-3p, hsa-miR-33a-5p,
hsa-miR-3916, hsa-miR-3620-3p, hsa-miR-377-3p, hsa-miR-6733-3p, hsa-miR-182-5p, hsa-miR-8067, hsa-miR-4696, hsa-miR-339-5p, hsa-miR-7854-3p, hsa-miR-4528, hsa-miR-140-5p, hsa-miR-654-3p, hsa-miR-6815-3p, hsa-let-7c-5p, hsa-miR-4452, hsa-miR-10a-5p, hsa-miR-6875-3p, hsa-miR-1281, hsa-miR-548aj-3p, hsa-miR-6720-5p, hsa-miR-4691-3p, hsa-miR-10b-5p, hsa-miR-4470, hsa-miR-8078, hsa-miR-6512-3p,
hsa-miR-769-3p, hsa-miR-6730-3p, hsa-miR-197-3p, hsa-miR-183-3p, hsa-miR-4778-3p, hsa-miR-2467-3p, hsa-miR-218-5p, hsa-let-7b-5p, hsa-miR-511-5p, hsa-miR-6849-3p, hsa-miR-4789-5p, hsa-miR-6837-5p, hsa-miR-24-3p, hsa-miR-660-5p, hsa-miR-3135b, hsa-miR-6781-5p, hsa-miR-6832-5p, hsa-miR-3187-3p, hsa-miR-6840-3p, hsa-miR-4482-5p, hsa-miR-383-5p
